METTL13 (Homo sapiens): relations recorded in curated interaction databases

METTL13 interacts with AGK (BioGRID) [PMID 33961781]; ANKMY2 (BioGRID) [PMID 26344197]; APLNR (BioGRID) [PMID 33961781]; AR (BioGRID) [PMID 32814769]; ATN1 (IntAct) [PMID 32814053]; BRD1 (BioGRID) [PMID 31753913]; BRD7 (BioGRID) [PMID 30940648]; BUB3 (BioGRID) [PMID 26344197]; CACNG4 (BioGRID) [PMID 33961781]; CALCOCO2 (BioGRID) [PMID 33545068]; CCNF (BioGRID) [PMID 36114006]; CD70 (BioGRID) [PMID 33961781]; CDK20 (BioGRID) [PMID 33961781]; CLEC16A (BioGRID) [PMID 36538041]; CRYAA (IntAct) [PMID 32814053]; CUL3 (IntAct/BioGRID) [PMID 21145461]; DDRGK1 (BioGRID) [PMID 32807901]; DNAJC8 (BioGRID) [PMID 26344197]; DTWD2 (BioGRID) [PMID 33961781]; EEF1AKMT3 (BioGRID) [PMID 33961781]; EFNA2 (BioGRID) [PMID 33961781]; EFNB2 (BioGRID) [PMID 26186194]; ELMO2 (BioGRID) [PMID 35831314]; FAM167A (BioGRID) [PMID 33961781]; FAM174A (BioGRID) [PMID 33961781].
METTL13 interacts with FAS (IntAct/BioGRID) [PMID 26186194, 28514442, 33961781]; FOXS1 (IntAct/BioGRID) [PMID 25609649]; GIPC1 (BioGRID) [PMID 35831314]; GPR182 (BioGRID) [PMID 33961781]; GPR45 (BioGRID) [PMID 33961781]; HLA-E (IntAct/BioGRID) [PMID 26186194, 28514442, 33961781]; HNF4A (BIND) [PMID 14988562]; KIF11 (BioGRID) [PMID 26496610]; KLK5 (IntAct/BioGRID) [PMID 26186194, 28514442, 33961781]; KLK6 (IntAct) [PMID 32814053]; LAMP3 (BioGRID) [PMID 33961781]; LMNA (BioGRID) [PMID 32344865]; LRRC25 (BioGRID) [PMID 33961781]; LRRK2 (IntAct) [PMID 31046837]; MAP1LC3B (BioGRID) [PMID 33545068]; MAPK6 (IntAct/BioGRID) [PMID 26972000]; MAX (BIND) [PMID 12808131]; MKI67 (IntAct/BioGRID) [PMID 26949251]; MTREX (BioGRID) [PMID 26344197]; MYC (BIND/IntAct/BioGRID) [PMID 12808131, 17353931, 29467282]; NR2C2 (BioGRID) [PMID 30463901]; NTMT1 (BioGRID) [PMID 22939629]; NTRK1 (BioGRID) [PMID 25921289]; OPALIN (BioGRID) [PMID 33961781]; PFKP (BioGRID) [PMID 26344197].
METTL13 interacts with PIN4 (BioGRID) [PMID 26344197]; PLEKHA4 (BioGRID) [PMID 31091453]; PTPN2 (BioGRID) [PMID 26344197]; PTPRF (BioGRID) [PMID 35831314]; RAF1 (BioGRID) [PMID 36244648]; RIGI (BioGRID) [PMID 32513696]; SAMD9 (BioGRID) [PMID 35831314]; SERPINB4 (IntAct/BioGRID) [PMID 26186194, 28514442, 33961781]; SIGLEC5 (IntAct/BioGRID) [PMID 28514442, 33961781]; SMARCC1 (BioGRID) [PMID 26344197]; SNRPA (IntAct/BioGRID) [PMID 25416956]; SNW1 (IntAct/BioGRID) [PMID 20467437]; SPRTN (BioGRID) [PMID 33567341]; STAU1 (BioGRID) [PMID 30948266]; SYNCRIP (BioGRID) [PMID 26344197]; TAF1 (BIND) [PMID 12808131]; TBC1D22A (BioGRID) [PMID 26186194, 33961781]; THAP1 (IntAct/BioGRID) [PMID 21516116, 32296183]; THBS3 (BioGRID) [PMID 26186194]; TIPARP (BioGRID) [PMID 35439318]; TMCO3 (IntAct/BioGRID) [PMID 28514442]; TRAF2 (IntAct/BioGRID) [PMID 32296183]; TRIM28 (BioGRID) [PMID 29955894]; TRIM66 (BioGRID) [PMID 31753913]; TRIM67 (BioGRID) [PMID 36215168].
METTL13 interacts with VPS52 (IntAct/BioGRID) [PMID 25416956]; ZRANB1 (BioGRID) [PMID 35944360].